Organism: Caenorhabditis elegans
Source: Alliance of Genome Resources disease annotations
Evidence codes: IEA electronic annotation

Associated genes (1):
- ogdh-1: implicated via orthology, IEA based on OGDH (Hsa), Ogdh1 (Dme)

Disease: oxoglutarate dehydrogenase deficiency
An amino acid metabolic disorder that is characterized by infantile and pediatric onset basal ganglia-associated movement disorders, hypotonia, developmental delays, ataxia, and seizures and that has material basis in homozygous mutation in the oxoglutarate dehydrogenase gene (OGDH) on chromosome 7p13.
Identifier: DOID:0081326
Synonyms: 2-alpha-ketoglutarate dehydrogenase deficiency; 2-ketoglutarate dehydrogenase deficiency; alpha-ketoglutarate dehydrogenase deficiency; ALPHA-KGD DEFICIENCY; OGDHD; OGDH-RELATED DISORDER
Parent terms: is a autosomal recessive disease; is a amino acid metabolic disorder
